microRNA set: ADCY7
Species: Homo sapiens
Database: miEAA, NPInter mature

microRNAs (11):
- hsa-miR-147b-3p
- hsa-miR-182-3p
- hsa-miR-196b-3p
- hsa-miR-19a-3p
- hsa-miR-19b-1-5p
- hsa-miR-2113
- hsa-miR-22-3p
- hsa-miR-3065-3p
- hsa-miR-4458
- hsa-miR-4500
- hsa-miR-933
